# decreased bis(5'-adenosyl)-hexaphosphatase activity

Organism: Schizosaccharomyces pombe
Source: PomBase single-locus phenotype annotations

A molecular function phenotype in which the observed rate of bis(5'-adenosyl)-hexaphosphatase activity is decreased.

Genes whose perturbation gives this phenotype (1):
- aps1 (diadenosine 5',5'''-p1,p6-hexaphosphate hydrolase Aps1): aps1delta (deletion, Enzyme assay data) PMID:12387729; aps1-E93Q (amino_acid_mutation, Overexpression, Enzyme assay data) PMID:12387729

Identifier: FYPO:0003724
Synonyms: reduced bis(5'-adenosyl)-hexaphosphatase activity
Parent terms: is a decreased catalytic activity; is a abnormal bis(5'-adenosyl)-hexaphosphatase activity
